# MPP89

Organism: Homo sapiens
Source: Harmonizome dataset DepMap CRISPR Gene Dependency
Set type: cell line
Association: gene-cell line associations by sensitivity of cell line to gene knockdown
Measurement: relative cell proliferation

Pleural Mesothelioma, Epithelioid Type cell line (Cancer Dependency Map)

Genes (312):
ZNRF3, ZXDB, HINT3, TMPO, KLHL13, ECHS1, GLOD4, ABCC10, FHIT, SIGLEC10, TRPM4, PCGF5, C11orf65, FBXO15, ZNF557, IL13, ASB17, MBNL2, OR51E2, PNPLA6, IFI6, LNPEP, MORN5, DPY19L3, NCOR2,
GSTT2B, MYBPC3, CNEP1R1, AKR1C2, ZNF845, PTPN12, PECR, TMEM35A, ADAMTS16, ZNF763, CD69, DOCK6, PRSS48, CAPZA2, GAPT, BMP10, CDH9, RAB4B, BPNT1, DRGX, RAPGEF2, KRTAP11-1, ACSS3, ZW10, FAM241B,
CDC14B, ADAD2, OTUB2, FLG, SURF4, ANKRD34A, RSPH6A, ANKRD30A, FREM2, ACTN2, CA5B, GSX1, PLA1A, CLEC7A, SHKBP1, MKNK1, CAVIN2, SDR9C7, RNF26, MT1F, SAR1B, PGAP6, NECTIN3, DCAF4L2, C15orf61,
LEPROT, LIPE, CCDC171, GRIA4, LACTB2, PDHA2, CCNE1, SERTM1, STARD4, CCDC71L, KLKB1, ME1, GPX8, CYLC2, RAVER1, TLL2, OR52W1, ZNF229, SLC12A1, GBX2, NIPA2, CDH22, CCL5, NWD1, TAS2R9,
TRIM6, TRPV1, SPMIP6, ACAP1, SHC3, CHN1, SORCS3, SPATA21, PRODH, SCLY, C10orf53, BICDL1, GAA, IFT70B, ZC3H11D, PDGFRA, OCA2, CRTAM, ZNF83, CTXN1, GFOD1, ARL5C, GPR156, DGKB, POMK,
TNK1, ATP5MK, TANGO2, GTF2A1L, SLC5A10, C1QTNF4, LCA5, C1orf52, SETD5, DNAH2, LILRA2, CFHR3, RTBDN, SCGB2A1, RNF183, RSRC1, TBKBP1, TSHR, OR8I2, RLN1, POMGNT2, LRRC75A, CXCL8, ZNF792, ZNF625,
RNF141, GAGE12H, ST6GALNAC1, ZBBX, GOLPH3L, EXT2, GRHL3, SULT1C4, SOWAHA, ST6GALNAC2, SAFB, IFNW1, KCTD6, OPCML, ARHGEF2, OR2AG2, ITGA9, WNT6, LMNA, HJV, REPIN1, MEDAG, PCDHA12, STEAP2, ZNF610,
CDK20, SSX2IP, SULT6B1, TEAD3, DTHD1, PPIAL4G, CRISP2, LRFN5, PCDHGA12, TAS2R10, PARD3B, CKAP2, PKLR, FGFBP3, PAFAH2, MTRF1, SLC35G1, TMEM106B, NDUFAF2, MYO1F, TPRX1, MAK, NEK7, PFKFB1, MGAT5,
IL18, SCARF2, CCDC126, COL24A1, KIF6, MRTFA, CXCR4, GABPB2, SMPD4, BORCS5, DIRAS3, GABARAPL1, TAFA2, SNX18, OR4S2, FGFR1, LPO, PHLDB2, BARHL2, FAM120AOS, FPR2, GPR153, RGS4, FOS, ABHD13,
ARAP2, SFT2D1, PCGF6, CITED4, TCN2, CD1D, ZNF260, BBOX1, TECR, ITPRID1, TAMALIN, GBE1, SLC44A1, MYL4, CHTOP, TPRG1, HOXC9, ADAMTS10, GPR12, IL17RD, OR6C65, FGFR1OP2, CPXM1, ZFHX4, PPFIBP1,
SP4, FBXL12, ELOVL7, FIMP1, EXOC4, EVI5L, SUCO, ZNF623, LAYN, CCDC33, ATP7B, TNC, EPCAM, EXOC2, SLC15A4, SLC5A4, PAK3, RGS2, TAC1, LYVE1, CLUL1, RMND5A, JCAD, PSG1, GPR171,
RFXAP, HOXB9, MMAA, PIP5K1C, DGCR2, ESYT1, TMEM235, MOCOS, HTR1A, POTED, PHLPP2, ZFP69, NPY, SLC35B4, PNISR, COG2, CA10, ZNF248, AVP, SYNGR1, NRG3, SLAMF8, TAS2R46, CORO2A, HOXD9,
CADM3, ARFGEF1, CELF1, MAST2, LTN1, EBLN1, NAALAD2, NAIF1, PAX2, ZNF8, TMPRSS3, EFCAB11

Link: https://depmap.org/portal/cell_line/ACH-000319
